Organism: Mus musculus (genes given as human orthologs)
Source: Harmonizome dataset MPO Gene-Phenotype Associations
Set type: phenotype
Association: gene-phenotype associations from phenotyping studies of knockout mice
Measurement: association by various assays depending on phenotype

Genes (23):
ALDH1A2 CCDC39 CFC1 CITED2 CXCR4 DNAH11 DNM2 ECE1 EDNRA EYA1 IFT27 INVS LRP2 LTBP1 NDST1 NRP1 PCSK5 PITX2 PRDM1 TBC1D32 TBX1 VANGL2 VEGFA

Gene list: vascular ring
A developmental defect of the aortic arch system in which the trachea and esophagus are completely encircled by connected segments of the aortic arch and its branches. This occurs if the normal process of regression and persistence of the bilateral embryonic aortic arches fails. (Human Phenotype Ontology, HP_0010775)
Link: http://www.informatics.jax.org/searches/Phat.cgi?id=MP:0010466
